Nerve mesenchymal cell, Sciatic nerve
Mus musculus, CellMarker 2.0

Papers: Mesenchymal Precursor Cells in Adult Nerves Contribute to Mammalian Tissue Repair and Regeneration. Cell stem cell 2019 (PMID 30503141)
Tissue: Sciatic nerve
Condition: normal

Marker genes (2):
- Thy1 (thymus cell antigen 1, theta): experiment (PMID 30503141)
- Cd34 (CD34 antigen): experiment (PMID 30503141)
